Gene list: WITHAFERIN A
Species: Homo sapiens
Database: Harmonizome dataset DGIdb Drug Targets 2026
Description: A withanolide that is 5,6:22,26-diepoxyergosta-2,24-diene-1,26-dione substituted by hydroxy groups at positions 4 and 27 (the 4beta,5beta,6beta,22R stereoisomer). Isolated from Physalis longifolia, it exhibits cytotoxic activity. (Chemical Entities of Biological Interest Ontology, CHEBI_69120)
Link: https://dgidb.org/results?searchType=drug&searchTerms=WITHAFERIN A
Set type: drug
Association: protein-drug associations by data aggregation and curation
Measurement: association by data aggregation

Genes (12):
- ANXA2 (annexin A2)
- CDC25C (cell division cycle 25C)
- GLI1 (GLI family zinc finger 1)
- WEE1 (WEE1 G2 checkpoint kinase)
- CHEK2 (checkpoint kinase 2)
- CASP3 (caspase 3)
- CHEK1 (checkpoint kinase 1)
- MAPK3 (mitogen-activated protein kinase 3)
- AKT1 (AKT serine/threonine kinase 1)
- CDK1 (cyclin dependent kinase 1)
- AURKB (aurora kinase B)
- MAPK1 (mitogen-activated protein kinase 1)
